# famotidine pharmacodynamics pathway

Organism: Homo sapiens
Source: Rat Genome Database Pathway Ontology annotations
Evidence codes: EXP inferred from experiment

The pathway of famotidine-target interaction and of the biochemical or physiological responses to drug. The drug is a histamine H2 receptor antagonist used in the treatment of acid disorders. Genetic variations can cause differences in the response of the organism to the drug.

Genes annotated directly: EXP from SMPDB (11):
ATP4A, ATP4B, CA1, CCKBR, CHRM3, CLIC2, GAST, HRH2, SLC26A3, SST, SSTR4

Identifier: PW:0002039
Parent terms: is a famotidine drug pathway
